# NONHSAG003508

Organism: Homo sapiens
Source: miEAA, NPInter mature

microRNAs (28):
- hsa-miR-9-5p
- hsa-miR-532-3p
- hsa-miR-668-3p
- hsa-miR-208a-3p
- hsa-miR-340-5p
- hsa-miR-18a-3p
- hsa-miR-224-5p
- hsa-miR-452-3p
- hsa-miR-208b-3p
- hsa-miR-29b-2-5p
- hsa-miR-133b
- hsa-miR-489-3p
- hsa-miR-186-3p
- hsa-miR-296-3p
- hsa-miR-410-3p
- hsa-miR-1306-3p
- hsa-miR-142-3p
- hsa-miR-192-3p
- hsa-miR-384
- hsa-miR-613
- hsa-miR-215-5p
- hsa-miR-542-3p
- hsa-miR-499a-3p
- hsa-miR-382-5p
- hsa-miR-379-3p
- hsa-miR-758-3p
- hsa-miR-5590-3p
- hsa-miR-425-5p
